Organism: Escherichia coli K-12
Source: Gene Ontology annotations
Aspect: molecular function
Evidence codes: IEA electronic annotation; NAS non-traceable author statement

Genes annotated directly (1):
- pstB: enables, IEA

Complexes and other annotated entities (1):
- Phosphate ABC transporter complex: enables, NAS PMID:3881386

GO term: ATPase-coupled phosphate ion transmembrane transporter activity
Enables the transfer of a solute or solutes from one side of a membrane to the other according to the reaction: ATP + H2O + phosphate(out) = ADP + phosphate + phosphate(in).
Identifier: GO:0015415
Synonyms: phosphate porter activity; phosphate transporting ATPase activity
Parent terms: is a phosphate transmembrane transporter activity; is a ATPase-coupled transmembrane transporter activity
